Organism: Homo sapiens
Source: miEAA, miRWalk GO mature

microRNAs (8):
- hsa-miR-26b-5p
- hsa-let-7b-5p
- hsa-miR-125b-5p
- hsa-let-7a-5p
- hsa-miR-193b-3p
- hsa-miR-124-3p
- hsa-miR-186-5p
- hsa-let-7c-5p

microRNA set: GO0004301 epoxide hydrolase activity
